Organism: Pseudomonas aeruginosa PAO1
Source: iModulonDB, dataset precise411
Method: independent component analysis of an RNA expression compendium
Expression variance explained: 0.46%

Member genes:
- PA0122: hypothetical protein [Function unknown]
- PA1332: hypothetical protein
- PA1743: hypothetical protein
- PA1744: hypothetical protein
- PA1942: hypothetical protein
- PA1970: hypothetical protein
- PA2486: hypothetical protein
- mexS (PA2491): oxidoreductase [Energy production and conversion]
- mexE (PA2493): resistance-nodulation-cell division (RND) multidrug efflux membrane fusion protein MexE [Cell wall/membrane/envelope biogenesis]
- mexF (PA2494): resistance-nodulation-cell division (RND) multidrug efflux transporter MexF [Intracellular trafficking, secretion, and vesicular transport]
- oprN (PA2495): multidrug efflux outer membrane protein OprN [Cell wall/membrane/envelope biogenesis]
- PA2496: hypothetical protein [Function unknown]
- PA2497: transcriptional regulator [Transcription]
- PA2563: sulfate transporter [Inorganic ion transport and metabolism]
- PA2565: hypothetical protein [Function unknown]
- lecA (PA2570): PA-I galactophilic lectin [Function unknown]
- PA2759: hypothetical protein
- PA2788: chemotaxis transducer [Cell motility]
- PA3229: hypothetical protein [Function unknown]
- PA3230: hypothetical protein [Function unknown]
- lecB (PA3361): fucose-binding lectin PA-IIL [Function unknown]
- rhlA (PA3479): rhamnosyltransferase subunit A [Lipid transport and metabolism]
- lasB (PA3724): elastase LasB [Amino acid transport and metabolism]
- PA3734: hypothetical protein [Amino acid transport and metabolism]
- PA4141: hypothetical protein
- mexG (PA4205): hypothetical protein [Function unknown]
- PA4354: hypothetical protein [Transcription]
- PA4623: hypothetical protein
- PA4881: hypothetical protein
- PA5352: hypothetical protein [Function unknown]
- glcF (PA5353): glycolate oxidase iron-sulfur subunit [Energy production and conversion]
- glcE (PA5354): glycolate oxidase FAD binding subunit [Energy production and conversion]
- glcD (PA5355): glycolate oxidase subunit GlcD [Energy production and conversion]

iModulon: MexS-2 iModulon
Regulator: GlcC or MexS
Function: RND efflux pump
Category: Antibiotic Resistance
Overlap with the known regulon: precision 21%, recall 88%
